# glutamate biosynthetic process (GO:0006537)

Organism: Drosophila melanogaster
Source: FlyEnrichr library GO Biological Process GeneRIF
Set type: genes linked to the term through PubMed papers that mention both

Genes (13):
Gclc, Ir68a, wfs1, Ir76b, Rab2, mir-bft, ICA69, Gr64f, Ubqn, Ir25a, Ir93a, Usp5, Akh
